# positive regulation of protein polyubiquitination

Organism: Mus musculus
Source: Gene Ontology annotations
Aspect: biological process
Evidence codes: IDA direct assay; IEA electronic annotation; IGI genetic interaction; IMP mutant phenotype; ISO sequence orthology; ISS sequence or structural similarity

Any process that activates or increases the frequency, rate or extent of protein polyubiquitination.

Genes annotated directly (10):
- Fbxo4 (F-box protein 4): acts upstream of or within, IMP PMID:21911473
- Hamp (hepcidin antimicrobial peptide): involved in, ISO
- Birc3 (baculoviral IAP repeat-containing 3): acts upstream of or within, IGI with Birc2 PMID:18621737 | involved in, IEA
- Spsb4 (splA/ryanodine receptor domain and SOCS box containing 4): involved in, ISS; IEA; ISO
- Hamp2 (hepcidin antimicrobial peptide 2): involved in, ISO
- Ube2d1 (ubiquitin-conjugating enzyme E2D 1): acts upstream of or within, IGI with Birc2 PMID:18621737
- Birc2 (baculoviral IAP repeat-containing 2): acts upstream of or within, IGI with Birc3 PMID:18621737; IGI with Ube2d1 PMID:18621737 | involved in, IEA
- Skp2 (S-phase kinase-associated protein 2): acts upstream of or within, IDA PMID:23277542
- Rnf40 (ring finger protein 40): involved in, ISO
- Marchf7 (membrane associated ring-CH-type finger 7): involved in, ISS; IEA; ISO

Further genes annotated to more specific terms (13):
Nod2 Nmi Gabarap Ddx3x Cul3 Prkn Ripk2 Ptpn22 Kctd10 Ube2v2 Xiap Ube2n Ube2v1

Identifier: GO:1902916
Synonyms: positive regulation of protein polyubiquitinylation; positive regulation of protein polyubiquitylation; up regulation of protein polyubiquitination; up regulation of protein polyubiquitinylation; up regulation of protein polyubiquitylation; up-regulation of protein polyubiquitination
Parent terms: is a positive regulation of protein ubiquitination; is a regulation of protein polyubiquitination
Regulates: positively regulates protein polyubiquitination
Child terms with annotated genes: positive regulation of protein K63-linked ubiquitination (10); positive regulation of protein K48-linked ubiquitination (3); positive regulation of protein linear polyubiquitination (2)
